Disease: pleural empyema
Species: Xenopus tropicalis
Database: Alliance of Genome Resources disease annotations
Description: A soft tissue infectious disease that involves accumulation of pus in the pleural cavity as a result of infection within the lung (pneumonia) or a lung abscess spreading into the space. The symptoms include cough, fever, chest pain, sweating and shortness of breath.
Identifier: DOID:3798
Synonyms: abscess of pleural cavity; abscess of thorax; chest empyema; empyema of pleura; empyema of pleura without fistula; empyema with fistula
Parent terms: is a pleural disease; is a Empyema; is a Respiratory Tract Infections
Evidence codes: IEA electronic annotation

Associated genes (1):
- tnc (tenascin C): marker via orthology, IEA based on TNC (Hsa)
